# CCBE1

Organism: Homo sapiens
Source: Harmonizome dataset Pathway Commons Protein-Protein Interactions
Set type: interacting protein
Association: protein-protein associations from low-throughput or high-throughput protein-protein interaction data
Measurement: association by data aggregation

collagen and calcium binding EGF domains 1. This gene is thought to function in extracellular matrix remodeling and migration. It is predominantly expressed in the ovary, but down regulated in ovarian cancer cell lines and primary carcinomas, suggesting its role as a tumour suppressor. Mutations in this gene have been associated with Hennekam lymphangiectasia-lymphedema syndrome, a generalized lymphatic dysplasia in humans. [provided by RefSeq, Mar 2010] (NCBI Entrez Gene Database, 147372)

Genes (2):
- SIAH2 (siah E3 ubiquitin protein ligase 2)
- TOX4 (TOX high mobility group box family member 4)

Link: http://www.ncbi.nlm.nih.gov/gene/147372
